Organism: Macaca mulatta
Source: Gene Ontology annotations
Aspect: biological process
Evidence codes: IBA biological aspect of ancestor; IEA electronic annotation

Genes annotated directly (2):
- CBLN2 (cerebellin 2 precursor): involved in, IBA; IEA
- CBLN1 (cerebellin 1 precursor): involved in, IBA; IEA

Genes annotated directly: involved in, IEA (4):
PLXNA4, SORT1, APPL1, GRN

Genes annotated directly: involved in, IBA (7):
C1QL4, CBLN4, CBLN3, C1QL1, C1QTNF3, C1QL3, C1QL2

Further genes annotated to more specific terms (16):
BSN DLG4 CSMD2 ERC2 RIMS1 DLG1 DLG3 RIMS3 ERC1 CADM1 TANC2 RIMS2 SYNGAP1 PRICKLE1 PCLO DLG2

GO term: maintenance of synapse structure
A process that preserves the structural organistation and orientation of a synaptic cellular component such as the synaptic cytoskeleton and molecular scaffolds.
Identifier: GO:0099558
Synonyms: synaptic maintenance
Parent terms: is a cell junction maintenance; is a synapse organization
Child terms with annotated genes: maintenance of presynaptic active zone structure (7); maintenance of postsynaptic specialization structure (9)
